GOBP__DE_NOVO_AMP_BIOSYNTHETIC_PROCESS
Homo sapiens, MSigDB 2026.2.Hs, GO biological process

'de novo' AMP biosynthetic process

Exact source: GO:0044208

Members (8):
ADSS2, ADSL, PAICS, ATIC, ADSS1, PPAT, GART, PFAS
